Compound: PD229054
Species: Homo sapiens
Database: Probes & Drugs

Targets (10):
- LMNA (lamin A/C): biochemical pActivity 4.45
- TNF (tumor necrosis factor): biochemical pActivity 5.18
- FTL (ferritin light chain): biochemical pActivity 4.7
- MAPT (microtubule associated protein tau): biochemical pActivity 4.5
- NOD2 (nucleotide binding oligomerization domain containing 2): biochemical pActivity 4.93
- ALDH1A1 (aldehyde dehydrogenase 1 family member A1): biochemical pActivity 4.85
- GAA (alpha glucosidase): biochemical pActivity 4.35
- PKM (pyruvate kinase M1/2): biochemical pActivity 4.95
- NOD1 (nucleotide binding oligomerization domain containing 1): biochemical pActivity 5.44
- TGR: biochemical pActivity 4.3
